Relations of Homo sapiens SERINC5 in curated interaction databases, through Pathway Commons

SERINC5 interacts with AMFR (BioGRID) [PMID 35474067]; CUL1 (BioGRID) [PMID 35474067]; CUL3 (BioGRID) [PMID 35474067]; CUL4B (BioGRID) [PMID 35474067]; HNRNPL (BioGRID) [PMID 28611215]; HUWE1 (BioGRID) [PMID 35474067]; KCMF1 (BioGRID) [PMID 35474067]; KLHL20 (BioGRID) [PMID 35474067]; MAVS (BioGRID) [PMID 34520227]; MIB1 (BioGRID) [PMID 35474067]; MIB2 (BioGRID) [PMID 35474067]; MID2 (BioGRID) [PMID 35474067]; MYCBP2 (BioGRID) [PMID 35474067]; PTAFR (IntAct/BioGRID) [PMID 28298427]; RBBP6 (BioGRID) [PMID 35474067]; RLIM (BioGRID) [PMID 35474067]; RNF138 (BioGRID) [PMID 35474067]; RNF40 (BioGRID) [PMID 35474067]; RNF41 (BioGRID) [PMID 35474067]; STUB1 (BioGRID) [PMID 35474067]; SYVN1 (BioGRID) [PMID 35474067]; TRAF6 (BioGRID) [PMID 34520227, 35474067]; TRAF7 (BioGRID) [PMID 35474067]; TRIM21 (BioGRID) [PMID 35474067]; TRIM25 (BioGRID) [PMID 29117863, 35474067].
SERINC5 interacts with TRIP12 (BioGRID) [PMID 35474067]; UBR4 (BioGRID) [PMID 35474067]; UBR5 (BioGRID) [PMID 35474067]; UHRF1 (BioGRID) [PMID 35474067]; VIRMA (BioGRID) [PMID 29507755]; WWP1 (BioGRID) [PMID 35474067].